Organism: Homo sapiens
Source: Harmonizome dataset dbGAP Gene-Trait Associations
Set type: trait
Association: gene-trait associations curated from genetic association studies
Measurement: genetic association by data aggregation from genome-wide association and other genetic association studies

Genes (27):
- PEAR1 (platelet endothelial aggregation receptor 1)
- GP6 (glycoprotein VI platelet)
- PAQR5 (progestin and adipoQ receptor family member 5)
- HECTD4 (HECT domain E3 ubiquitin protein ligase 4)
- CEP68 (centrosomal protein 68)
- MEGF10 (multiple EGF like domains 10)
- NEURL1 (neuralized E3 ubiquitin protein ligase 1)
- PRKCH (protein kinase C eta)
- IRAG1 (inositol 1,4,5-triphosphate receptor associated 1)
- CNTN4 (contactin 4)
- KLHL7 (kelch like family member 7)
- IL1R2 (interleukin 1 receptor type 2)
- SDK1 (sidekick cell adhesion molecule 1)
- PDGFC (platelet derived growth factor C)
- SGCZ (sarcoglycan zeta)
- AHCYL1 (adenosylhomocysteinase like 1)
- PALMD (palmdelphin)
- KCNQ1 (potassium voltage-gated channel subfamily Q member 1)
- CNTN5 (contactin 5)
- TBC1D15 (TBC1 domain family member 15)
- UBLCP1 (ubiquitin like domain containing CTD phosphatase 1)
- MAP2 (microtubule associated protein 2)
- DPYD (dihydropyrimidine dehydrogenase)
- RFX7 (regulatory factor X7)
- MAGI2 (membrane associated guanylate kinase, WW and PDZ domain containing 2)
- IFT57 (intraflagellar transport 57)
- NOS1AP (nitric oxide synthase 1 adaptor protein)

Gene list: Platelet Aggregation
The adhesion of one platelet to one or more other platelets via adhesion molecules. (Gene Ontology, GO_0070527)
